Disease: Fanconi anemia complementation group T
Species: Homo sapiens
Database: Alliance of Genome Resources disease annotations
Description: A Fanconi anemia that has material basis in compound heterozygous mutation in the UBE2T gene on chromosome 1q32.
Identifier: DOID:0111081
Synonyms: Fanconi anemia of complementation group T; FANCT
Parent terms: is a autosomal recessive disease; is a Fanconi anemia
Evidence codes: IAGP association of genotype and phenotype

Associated genes (1):
- UBE2T (ubiquitin conjugating enzyme E2 T): implicated, IAGP
